receptor-mediated endocytosis involved in cholesterol transport
Macaca mulatta, Gene Ontology annotations

A receptor-mediated endocytosis process involved in intracellular cholesterol transport.

Identifier: GO:0090118
Parent terms: is a receptor-mediated endocytosis; is a intracellular transport; part of intracellular cholesterol transport
Aspect: biological process
Evidence codes: IBA biological aspect of ancestor; IEA electronic annotation

Genes annotated directly (2):
- LDLR (low density lipoprotein receptor): involved in, IEA; IBA
- LDLRAP1 (low density lipoprotein receptor adaptor protein 1): involved in, IEA
